# Acid anhydride hydrolases (AAH)

Organism: Drosophila melanogaster
Source: FlyBase gene groups

Rna decapping enzymes (DECAP) (3):
- DCP2 (Decapping protein 2)
- Dcps (Decapping enzyme, scavenger)
- Rai1 (Rat1 Interacting Protein 1)

Nucleoside triphosphate diphosphatases (NTPDPASE) (3):
- CG8891 (uncharacterized protein)
- CG9515 (uncharacterized protein)
- dUTPase (Deoxyuridine triphosphatase)

Udp-sugar diphosphatases (UDP-PP) (2):
- CG42813 (uncharacterized protein)
- CG42814 (uncharacterized protein)

Coenzyme a diphosphatases (COADP) (5):
- CG10194 (uncharacterized protein)
- CG11095 (uncharacterized protein)
- Fitm (Fat storage inducing transmembrane protein)
- CG10195 (uncharacterized protein)
- CG18094 (uncharacterized protein)

Acylphosphatases (ACYP) (6):
Acyp Acyp2 CG11052 CG14022 CG18371 CG34161

Adp-ribose diphosphatases (ADPRASE) (2):
- spd-2 (spindle defective 2)
- CG4098 (uncharacterized protein)

Unclassified acid anhydride hydrolases (AAH-U) (11):
- Aps (Aps pyrophosphatase)
- Aptx (aprataxin)
- CG10581 (uncharacterized protein)
- CG12746 (uncharacterized protein)
- CG15739 (uncharacterized protein)
- CG8128 (uncharacterized protein)
- Datp (Diadenosine tetraphosphatase)
- mRNA-cap (mRNA-capping-enzyme)
- NitFhit (Nitrilase and fragile histidine triad fusion protein)
- Nurf-38 (Nucleosome remodeling factor - 38kD)
- pn (prune)

Nucleoside diphosphate phosphatases (NDPASE) (5):
CG10898, CG12567, CG42249, CG5276, NTPase

Nucleoside triphosphate phosphatases (NTPASE) (262):
128up Act42A Act57B Act5C Act79B Act87E Act88F Ak6 Arf1 Arf4 Arf6 Arfrp1 Arl1 Arl2 Arl4 Arl5 Arl6 Arl8 atl betaTub56D betaTub60D betaTub65B betaTub85D betaTub97EF bor
brm c12.2 CCT1 CCT2 CCT3 CCT4 CCT5 CCT6 CCT7 CCT8 Cdc42 Cdc6 CenG1A CG10222 CG10445 CG10628 CG11356 CG12010 CG13185 CG13375 CG13390 CG1354 CG13692 CG14183 CG14669
CG15399 CG1598 CG16789 CG1703 CG17141 CG17760 CG17819 CG18528 CG2017 CG2656 CG30054 CG30158 CG31495 CG33158 CG3704 CG4049 CG42541 CG4701 CG4789 CG4849 CG5160 CG5776 CG6195 CG6230 CG7182
CG7376 CG7728 CG8142 CG8500 CG8519 CG8520 CG8641 CG9281 CG9330 Chd1 Chd3 ClpX comt Coq8 cta cutlet Dcr-2 Dgp-1 dnd dom Drp1 eEF1alpha1 eEF1alpha2 eEF2 eEFSec
eIF2gamma eIF5B elg1 eRF3 Etl1 fzo Galphaf Galphai Galphao Galphaq Galphas glu Gnf1 Gp93 Grp170 Gyc88E HBS1 Hel89B Hsc70-1 Hsc70-2 Hsc70-3 Hsc70-4 Hsc70-5 Hsp110 Hsp60A
Hsp60B Hsp60C Hsp60D Hsp68 Hsp70Aa Hsp70Ab Hsp70Ba Hsp70Bb Hsp70Bbb Hsp70Bc Hsp83 Ino80 Iswi kis Ku80 lds Marf mEFG1 mEFTu1 mEFTu2 Mi-2 mIF2 Miro Mlh1 mRRF2
Msh6 Mtl nmd Non1 Ns1 Ns2 Ns3 Ns4 Nsf2 Nubp1 Nubp2 Nubpl okr Opa1 Orc1 Orc4 Orc5 pch2 Pex1 Pex6 pix Pms2 pnut Rab1 Rab10
Rab11 Rab14 Rab18 Rab19 Rab2 Rab21 Rab23 Rab26 Rab27 Rab3 Rab30 Rab32 Rab35 Rab39 Rab4 Rab40 Rab5 Rab6 Rab7 Rab8 Rab9 Rab9D Rab9Db Rab9E Rab9Fa
Rab9Fb RabX1 RabX2 RabX4 RabX5 RabX6 Rac1 Rac2 Rad17 rad50 Rad51D RagA-B RagC-D Rala Ran Ran-like Rap1 Rap2l Ras64B Ras85D RecQ5 RfC3 RfC38 RfC4 Rgk1
Rgk2 Rgk3 Rheb Rho1 RhoBTB RhoL RhoU Ric Sar1 Scp2 Septin1 Septin2 Septin4 Septin5 shi sick SMC1 SMC2 SMC3 SMC5 SMC6 smid spel1 spn-A spn-B
spn-D Srp54k SrpRalpha SrpRbeta TER94 Torsin Trap1 Tsr1 Vps4 waw XNP Xrcc2

Identifier: FBgg0001573
Parent terms: subgroup of Hydrolases (HYD)
Child terms with annotated genes: Rna decapping enzymes (DECAP) (3); Nucleoside triphosphate diphosphatases (NTPDPASE) (3); Udp-sugar diphosphatases (UDP-PP) (2); Coenzyme a diphosphatases (COADP) (5); Acylphosphatases (ACYP) (6); Adp-ribose diphosphatases (ADPRASE) (2); Unclassified acid anhydride hydrolases (AAH-U) (11); Nucleoside diphosphate phosphatases (NDPASE) (5); Nucleoside triphosphate phosphatases (NTPASE) (262)
